Organism: Homo sapiens
Source: Enrichr library Rare Diseases GeneRIF ARCHS4 Predictions
Set type: genes associated with a disease
Resource: https://www.ncbi.nlm.nih.gov/gene/about-generif

Genes (200):
ABCA2, ABR, ADAM11, ADAM22, ADCY1, ADGRB2, ADGRL1, ADORA1, AGAP2, AK5, APBB1, APLP1, ARHGEF25, ARNT2, ASPNAT, ATP1A3, ATP1B2, ATP2B2, ATP2B3, B3GAT1, BRSK1, BSN, CA11, CABP1, CADM2,
CADM3, CADM4, CALM1, CALM3, CAMK2A, CAMK2B, CAMK2N1, CAMKK2, CASKIN1, CCK, CDK5R2, CEND1, CHD5, CHN1, CHRM1, CLIP2, CLIP3, CLSTN3, CNTNAP1, CORO2B, CPLX1, CPLX2, CPNE6, CTNND2, DIRAS1,
DIRAS2, DLG4, DLGAP1, DNAJB2, DNAJC6, DNM1, DOCK3, ENC1, EPB41L1, FAIM2, FAM131B, FAM163B, FAM168A, FBXL16, GABBR1, GABBR2, GABRA1, GABRD, GALNT17, GAS7, GDI1, GNAO1, GPRC5B, GRIN1, GRIN2A,
HAPLN4, HCN2, HPCA, HPCAL4, IDS, IQSEC3, JPH3, JPH4, KCNA2, KCNC1, KCNC3, KCNH3, KCNJ4, KCNJ9, KCNQ2, KCNS1, KCNT1, KIAA0513, KIF1A, KIF1B, KIF3C, KIF5A, KNDC1, LGI3, LMTK3,
LYNX1, MAP1A, MAP3K10, MAPK8IP1, MAPK8IP2, MAPRE3, MAPT, MBP, MTSS2, MTURN, NAPB, NCDN, NCS1, NDFIP1, NDRG2, NDRG4, NFASC, NGEF, NPTX1, NPTXR, NRGN, NRXN2, NYAP1, OLFM1, PACSIN1,
PAQR6, PCDHGC5, PDZD4, PEX5L, PHF24, PHYHIP, PIANP, PIP5K1C, PLEKHB1, PNMA8B, PPFIA3, PPFIA4, PPP2R2C, PPP3R1, PREPL, PRKAR1B, PRRT2, PSD, RAB3A, RAB6B, RAPGEF4, RASGRF1, RBFOX1, RIMS3, RP5-1187M17.10,
RPH3A, RUNDC3A, SCAMP5, SCD5, SCN2B, SEPTIN3, SEPTIN4, SEPTIN5, SHC3, SLC12A5, SLC17A7, SLC1A2, SLC22A17, SLC25A23, SLC6A1, SLC6A17, SLC6A7, SLC8A2, SNAP25, SNAP91, SNCB, SNPH, SPTAN1, SPTBN4, SRCIN1,
STMN3, STX1B, STXBP1, SULT4A1, SV2A, SV2B, SYN1, SYN2, SYNGR1, SYNPR, SYP, SYT1, SYT11, THRA, TMEM151B, TMEM59L, TMOD2, TPPP, TUBB4A, UNC13A, UNC5A, VAMP2, VSNL1, YWHAG, YWHAH

Gene set: Status epilepticus
